Organism: Homo sapiens
Source: Harmonizome dataset GO Cellular Component Annotations 2025
Set type: cellular component
Association: gene-cellular component associations from curated gene annotations
Measurement: association by literature curation

Genes (10):
STON2, AP2B1, SLC18A3, AP2A1, TBC1D5, STON1, AP2M1, AP2A2, SGIP1, AP2S1

Set: AP-2 adaptor complex
A heterotetrameric AP-type membrane coat adaptor complex that consists of alpha, beta2, mu2 and sigma2 subunits, and links clathrin to the membrane surface of a vesicle; vesicles with AP-2-containing coats are normally found primarily near the plasma membrane, on endocytic vesicles. In at least humans, the AP-2 complex can be heterogeneric due to the existence of multiple subunit isoforms encoded by different alpha genes (alphaA and alphaC). (Gene Ontology, GO_0030122)
Link: http://amigo.geneontology.org/amigo/term/GO:0030122
